Organism: Canis lupus familiaris
Source: Gene Ontology annotations
Aspect: cellular component
Evidence codes: IEA electronic annotation

Genes annotated directly (1):
- CAV1 (caveolin 1): part of, IEA

GO term: caveolar macromolecular signaling complex
A complex composed of proteins required for beta adrenergic receptor activation of protein kinase A. It includes the Cav 12. subunit of L-type calcium channel, protein kinase A regulatory subunit 2(PKAR2), adenyl cyclase, beta-adrenergic receptor, G-alpha-S, protein phosphatase 2A (PP2A) and caveolin 3 (CAV3).
Identifier: GO:0002095
Synonyms: caveolar macromolecular signalling complex
Parent terms: is a plasma membrane protein complex; part of caveola
